Gene list: Platyspondyly
Species: Homo sapiens
Database: Harmonizome dataset DisGeNET Gene-Phenotype Associations
Description: A flattened vertebral body shape with reduced distance between the vertebral endplates. (Human Phenotype Ontology, HP_0000926)
Link: https://www.disgenet.org/browser/0/1/0/C1844704
Set type: phenotype
Association: gene-phenotype associations curated from genetic association studies
Measurement: genetic association by data aggregation from genome-wide association and other genetic association studies

Genes (91):
COL9A1, PAPSS2, COMP, EXOC6B, SLC26A2, GALNS, COG4, SPARC, PCYT1A, PLOD2, FGFR3, BGN, SLC25A24, IDH2, GLB1, RAB33B, FLNA, BMP1, MBTPS2, UFSP2, IFT43, DDR2, DDRGK1, IDH1, WNT1,
HDAC6, OCRL, SLC39A13, FKBP10, RSPRY1, COL10A1, ATP7A, ALPL, SFRP4, TRAPPC2, ADA, SEC24D, LBR, SMARCAL1, XYLT1, ABCC9, LOXL3, PMM2, DYM, FGFR1, COL9A3, TONSL, COL11A1, RUNX2, PTH1R,
ACAN, KIF22, ASXL1, GPX4, GUSB, CFAP410, COL1A2, TRIP11, TAPT1, AGA, CSF1R, SERPINH1, COL2A1, GORAB, EIF2AK3, SLC29A3, COL11A2, SMAD4, B3GALT6, EXTL3, LRP5, HSPG2, IFITM5, NANS, CANT1,
PLOD3, ACP5, MMP13, COL1A1, CCN6, PYCR1, PPIB, XYLT2, TRPV4, FLNB, KLHL7, MATN3, LTBP3, P3H1, COL9A2, KCNJ8
